ME1 (malic enzyme 1) (part 1 of 3)
Homo sapiens, TFLink, small- and large-scale evidence

Targets (8027):
PTPRZ1, SELENOP, GPN2, CAAP1, EDNRA, FANCI, ZNF714, MIS18A, GCSAM, SLK, HLF, MAP1S, TMEM248, SLC4A1AP, ARHGEF10, RABEP1, SGK3, TFEB, SSX2IP, S100A10, TIGD2, FHAD1, USP48, ISX, CMTR2,
STIMATE, DOCK9, SMAP2, REV3L, CCNP, NCOA5, MON1A, MCPH1, TMEM80, LRRC1, THBS3, MTCH2, GAS7, TRMT10B, SPMIP10, ADGRA2, SIRT7, THAP11, LCP1, SENP2, MT1X, LYST, NEK1, VPS29, CCNE2,
RAI1, PRDX6, SLC9C2, GCN1, KATNB1, PER3, DUSP1, SPOCK1, ENPP1, KANSL1L, HNRNPH1, PI4K2A, PCBP3, PLEKHA5, BTC, RBM8A, PRUNE1, ZC2HC1A, IL15RA, FLYWCH2, NEK7, RGL2, DUSP19, ZNF317, CYP2E1,
AVEN, PPCDC, RNF7, ITGA3, CD80, FYB2, ITPK1, QTRT1, TRDMT1, SARS1, TRAPPC5, BCAS2, IDO1, LRP10, FAM180A, ATXN7L1, GTPBP1, ACAD8, CYP2J2, KRTCAP3, FANCC, RNFT1, PAK1, U2SURP, SAMD12,
MARCHF10, HPD, ANKRD16, EIF2B1, PLG, CD9, ADAMTS18, PLPPR2, CYB5R1, VAMP1, PDZD9, PRICKLE3, DDC, MBD5, FBXW7, RPS6KB2, C1orf54, CXXC5, PIDD1, BMF, HSD17B14, CYP4F3, MRPL2, PTER, CYP27B1,
RPL36A, FHDC1, GMIP, RRP8, PLCB4, CCDC106, COPB1, PCDH15, FOXK2, PRELID1, ZNF563, RNF149, SYT11, E2F4, TOLLIP, ODAD3, CAMK2G, NUDT12, PACC1, LPIN2, PTGS2, ZNF320, DIO2, IFIH1, AGL,
RNF103, BASP1, ANKRD40, DISP1, IGFBP5, TGM1, TAPT1, RAD51AP2, CENPS-CORT, BCL6, STARD6, DCTN4, SPAST, COQ8B, CA12, SLC37A3, WNK2, MYBPHL, ZNF689, S100A13, LIMCH1, PDLIM1, FLOT1, FRAS1, CUL4A,
HAVCR2, RTL9, TACC1, TSHZ1, C4orf51, ZNF808, MYCBP, C5orf47, GPR157, TENT4A, TAFAZZIN, NFRKB, RNF25, TRBV14, PGAP2, FOSL2, FMNL3, DBT, ATP5MJ, UQCRB, PIWIL2, LONRF3, BCL7A, GGH, UBA1,
ZNF672, PUS7, PTK2, CC2D1A, POLN, ARAP2, DCAF15, FRS3, RAB26, ABCC12, CAST, RPS27L, MARK3, PSMC5, SAP30BP, PEX39, ANKRD44, DNASE1L1, HOPX, RIN2, CCN5, CACNA1C, TNIP2, NUBP1, FHOD1,
PSMD2, SCGB1D2, HEBP2, ASB13, POGLUT1, HK2, AIP, LSM12, TMEM117, ACP2, NACA, EPN3, FRMD8, VOPP1, GTF2F2, ZNF865, PLA2G7, C18orf21, RSPO3, MLF2, JTB, ST7, EDC4, AKAP12, KLF13,
SPOP, PSMC2, GABRB3, STRA6, C1orf185, TMEM160, CCDC117, DNAJC13, IGLV6-57, NUP42, TSC22D1, THRB, PLAGL1, ZNF30, IPO8, PKNOX2, MEAF6, PC, ZNF524, STK32A, NR1D2, CCDC30, LRRD1, PRSS8, GRIK1,
MKRN1, PLXDC2, POLQ, MAP7D1, SPAG6, FAM219B, TTYH3, CCDC57, IRF8, ZNF382, FAM135A, ACSL5, SLC7A8, SHROOM1, G6PD, NCLN, DCN, SMIM10L2B, SLC37A1, KLHL11, DST, TMEM184C, TNS2, MCOLN1, WDR77,
XPR1, HPGDS, SLC38A7, TBX15, IL34, CIB4, PLCD4, ATP8B2, APH1A, FBXO17, SLC25A51, WFS1, PPP6C, NR1H3, HOOK3, NUP54, ANTXRL, DLEU1, CDV3, CD70, DEPDC5, ERVK3-1, USP22, SMYD4, ARPP19,
FGFR2, TMEM50B, ADH4, NARF, SULT6B1, SPON2, ELAVL1, DUSP9, SCYL3, SLC35F5, KRT6C, TRIM4, JPH4, DNAJA2, GRHPR, GUK1, GPR176, MRPS5, ZNF484, ZDHHC16, NDUFB10, NKX3-2, TNFSF9, MTHFSD, ZFP64,
BAZ1A, PSMD4, PCDH17, LYPD6, CIB2, SNX2, PRC1, SUFU, DDX10, PLA1A, ANKFY1, ACTN4, SDHC, CAPNS1, CDK2AP2, TPCN2, ADAM10, TMED9, GORASP2, INTS13, ZNF181, SAMD13, PGR, SLC25A5, XPO7,
ZBTB8A, EVA1C, ZNF12, TMCC1, CYP4F11, SMURF2, UBXN2B, MYLK, OR51E2, PIAS3, PCBP4, PIP5K1B, CFAP74, GAPVD1, ESRP1, MDM2, TOMM34, FILIP1L, PISD, GPAA1, PPP2CB, PSMB4, GNG3, RUNDC3A, NAALADL2,
HSPA5, FBXW2, TRAF5, AUH, TRAPPC2L, SPDEF, MED18, PLCB3, WASHC3, TDRD10, TMPRSS3, PREX2, NMU, ZBTB12, PAM16, TIA1, GRK6, ABLIM2, C1orf216, NEK10, NDUFS5, CD55, GINS2, SLC46A1, CHID1,
ELAVL2, MCU, EXOSC9, MMP26, EIF2AK3, ADGRA3, TMEM229A, NUP133, CACNB4, ALB, ADAMTS3, LIAT1, COMMD3, CBFB, INPP4B, PTDSS2, HTR2B, USP2, RFX3, PSTK, ZSCAN31, CTPS1, CTNNAL1, TMEM131, RFXAP,
SLC25A24, ACACB, KLHDC2, DRC5, SORD, ZNF529, ST3GAL2, SCAPER, NPRL2, KIF5B, ASB6, COPG1, HRH3, CCNB1IP1, ZNF316, TMPRSS13, MACF1, LGALS3BP, KAT8, EXT1, KDM2A, RAB27A, PSMB6, EBAG9, TMEM98,
FGF1, ZNF830, CAPS, HERC3, ST6GALNAC6, DDX51, SMAD7, SERHL2, ACTN1, MACROH2A2, ESCO2, CEPT1, OAZ2, CLTB, N4BP2L2, ATMIN, FAIM, TTLL7, FAM171A1, C1orf210, PIGK, CSNK1D, PPM1E, ADAP2, MED24,
IPO5, STXBP2, LIG4, RPN1, SLC4A2, CRB3, RARA, PLA2G4A, SLC30A10, RPP14, PCSK1, ZSCAN5C, PRDM11, RABGGTA, TTC17, FKRP, SUPT5H, MAP3K5, MMS19, CEP350, ZBTB25, EPAS1, OSGEPL1, RAB36, TMEM127,
MYRFL, PPARGC1B, PCBP2, PPP2R5C, MIEF2, CREB3, NPC2, FBF1, NDUFAB1, PPHLN1, SMARCA5, ABRAXAS1, MTMR3, MTERF2, ZNF365, ARHGEF26, SLC35D2, BBX, RPL23, ERAP2, TCIRG1, ZBED11, ATG16L1, MIOS, EIF4H,
SHISA4, CHRM3, YOD1, MAGOH, FITM2, ZNF875, RASSF9, ITGA10, F11, RPL37A, GPR108, PRRT2, SLC28A3, HIPK1, DCTN2, PKP4, CTNND1, APLP2, MUC1, LAG3, LTB4R, PROSER3, SLC22A7, MANBA, ABCC10,
ERI1, TACC2, KLF4, NRM, NSMAF, DNAJC7, ADGRG6, ISG20, COLGALT1, MARCKSL1, TMEM209, MXRA7, CLDN11, FSTL3, EFEMP2, GNAS, SCNM1, HDAC10, ZNF584, TOP6BL, BIRC2, BAZ2A, SUOX, YWHAG, FNIP2,
RPL12, HSPA13, DPM2, URGCP, DPP4, UBLCP1, PRDM4, RASSF7, NAMPT, MMP17, PRMT2IP, H3C1, SLPI, PBXIP1, TRIM46, RNF128, GPBP1L1, METTL22, USP18, DCDC2B, TMEM106C, MEGF6, FCHSD2, HMGB3, HERC5,
ATP6V1C2, CAMK1, SNRPE, TRBV13, CISH, MCMDC2, ZNF480, CCDC93, SRGAP3, METTL17, CSPP1, SLCO2B1, SHMT1, TNFSF13, GMNN, FKBP4, CPED1, SVIL, UBE2F, INSM2, PIERCE1, GSTM2, PRAG1, SVBP, CD59,
NUPR1, GCH1, ZFP69B, PELI1, NBAS, CNTN2, BCL9, PMEL, RNF11, MSH6, DDX39A, TUSC3, SETMAR, ARHGAP18, RTEL1, APOO, ATP8B4, ARL8B, NHERF1, OSBPL9, ACTR1A, AZGP1, ZBTB2, ATG4D, DEGS2,
RPL35A, SDCBP2, ABR, CLDN8, CHD9, UPF2, PRKACA, ZNF20, TMEM167A, DAPL1, SLAMF8, HINT2, RHOBTB2, PPM1H, TEF, SHANK2, RFX1, BCAR3, PTPA, CHRNA2, RINT1, CBR3, HOXC4, C14orf93, ATP5F1B,
TBC1D23, LTB4R2, RPUSD3, GEMIN4, GARS1, MECR, MGMT, AKAP5, ARHGAP28, THAP4, H2BC5, MCCC2, MECP2, TMF1, PDE3B, ZNF611, DDX19A, GSTO2, KIF18B, TBCEL, C1orf226, RGS22, WDR26, NANOS3, C1orf74,
BCDIN3D, LSM14A, RRAS2, ZNF14, UQCC2, SMAD3, SYNGAP1, DNAJB12, GATAD2A, PSRC1, ARFIP2, EVC2, NEBL, GPRC5C, C2CD3, EHD1, TMEM67, OAF, THOC5, GNAI3, OR7A5, PLD5, IFT81, TNFRSF21, DBF4,
ZNF700, ARFGAP2, PKM, MS4A6E, ATP5PO, FUZ, NUDT17, NBPF1, KALRN, FAM3B, GTSF1L, CALU, LRRC8C, LYNX1, TNNT2, DHRS7B, CDK7, TES, TUFM, EP300, TACO1, ARHGAP26, ANKRD46, NUMA1, RPL27A,
EIF2AK2, WDFY1, RALGPS1, RAI14, TAF1D, CLEC3B, MEST, SNX4, DELEC1, LRRTM3, RAB3D, RAB5A, ZMYND11, ADRA2A, CLPB, ATPAF1, C5orf63, PACRGL, PSME3IP1, SLC6A9, REP15, C7, CMTM7, CAPZA2, SLC39A1,
ZNF546, ALK, RACGAP1, MSI2, UPF1, BMI1, SPG7, PALS2, ARHGAP9, PCBD1, MACROD2, RHBG, RPP30, HAO1, SLC7A6, LSR, SNTB2, CTSS, WWC1, DSP, TMEM168, AIRIM, CREG1, SLC2A4RG, ZNF17,
PKN2, MERTK, SCFD2, PTPRS, KLHDC10, PPM1K, PRPF40B, ACKR3, DNASE1, ROR2, OLR1, DCTN1, DLG5, POLR2H, RELB, MRPS33, CYP3A5, CLUL1, ADRB1, ELAPOR1, CYB561, SEC24D, RHOB, PARD3B, TMUB1,
LUM, SGTB, HOMEZ, ZMIZ2, C11orf65, MYH7B, NAE1, FDXACB1, SAPCD2, ACBD3, BEAN1, EAF1, SPINT2, INSL6, POLD1, NEK11, HSPA4L, PIM1, POLE2, MCM6, CLMP, GRPEL2, ABHD14A-ACY1, TGFBR1, GINS1,
MBTD1, EHF, KIF3B, OGFRL1, GTF3C2, ZNF525, BCAS1, VAMP5, ABCA4, SNRNP48, KCTD2, GHR, SLC9A9, IKZF3, ADSS2, ZNF24, KLC1, LDLRAD4, ZNF844, MYO5B, GGA1, NFAT5, TIMM10, SRPRB, RNASE4,
FOXG1, LEMD1, CMTR1, GZF1, KIF22, MAP3K6, IYD, TMEM8B, PPP1R16A, RAB8B, NAT2, NEK2, IRF5, SIL1, FNTB, XXYLT1, CACNA1D, RAB6C, GYS2, ID2, THBS1, MOB1B, CASP8, SYNJ2BP, SNX22,
YME1L1, UBE4B, SRC, SLC25A44, USP7, CDH1, ADPGK, CDC40, IDH2, DGKB, CABP1, HLA-C, TMEM11, CCDC66, HOXC12, TIPE1, EXOSC8, EID1, CEP20, LRRC75A, NARS1, LHX9, B4GALT7, IDUA, SLC35F3,
PPP4R1, KRI1, ASPA, SLC25A25, PIGF, PPP2R2A, THYN1, PELP1, SLC35A5, ARRB2, LRRC74B, PDHB, TSR1, BPHL, POPDC2, SATB2, WDR7, PDLIM7, RASGEF1B, CACNA2D3, FAM241A, ATL3, NAGA, PYGO2, ODAD1,
MAP2K2, PLCL1, EGFL7, NDRG1, JPT2, C2orf80, SRBD1, RBM19, MAFF, CPLX4, KDM6B, TTI2, KANSL3, RBM4B, RAB40B, ASXL3, LRGUK, ADM, NEK3, TSPAN3, SOCS6, CENPM, DNAH17, B4GALT2, MLF1,
ZNF565, DOP1B, ZNF841, USP43, ACADM, PTGFR, CEP85L, NOL12, ZNF354A, CRYAB, SHMT2, CACTIN, TEP1, VEZT, LPXN, GPR141, LCLAT1, FEZ1, STRN4, CKLF-CMTM1, ZNF749, POM121L2, ENHO, CACNG4, KLHL20,
TMEM161A, DGUOK, PLCG2, TOP2B, RAB3IL1, MSI1, KAT6B, TMEM109, FAM89B, MYO19, UTP25, MIF4GD, GRIP1, LCOR, MCL1, IL10RB, KDM4B, SFXN1, FAM107B, UBIAD1, RRBP1, HLTF, DYNC2I1, SLC44A4, DLG3,
FOXD2, NME5, YEATS2, EXO1, ATG14, MAP2K3, USP21, RAB37, IGIP, AKIRIN1, STK17B, RPS3A, TRAPPC9, TPH2, PURB, FUBP3, TMEM125, KDM6A, NDUFA2, TMC4, NELL2, PRSS16, REXO5, DGKA, BCKDHA,
CREBRF, CPD, DDX4, UBE2N, SSBP2, CYLD, AKAP7, YBX3, RMC1, PEX5, ATP5MF-PTCD1, ACIN1, RBL1, MORN4, PNP, C19orf48P, DUSP8, POLD4, THRA, TMEM254, RELL1, FTCD, TMOD1, NRSN2, ANKIB1,
SCMH1, PLA2G12A, MAP3K12, PPM1L, ERGIC3, UBR5, LDLRAD3, MOB3C, ZNF485, ZNHIT1, SDHB, DUSP12, NBN, TMEM115, ZNF280D, LRATD2, ELOVL1, PLEKHB1, CDC26, SLC16A13, WWP1, NRXN2, VAMP8, LATS2, PRDM1,
NCAPG, BRSK2, ADAMTS17, CKAP5, ZNF709, CIP2A, HNF4G, CLASP1, ITGB1BP1, MYOM1, EIF4EBP3, TRUB1, GUSB, ARRDC1, TFG, CFHR5, KIF13A, NCOA4, NDST4, ANO10, PIR, CCDC149, SUCLA2, SLC39A14, MAP4K3,
RMDN1, GLI3, IGFALS, PCF11, PTAR1, CSAD, ARPC5L, CDK16, DCTPP1, U2AF1L4, FAM174C, ZNF408, TYW2, INTS6, ZSCAN30, ZFYVE9, PARL, SNRPA, L3MBTL3, FLYWCH1, AFMID, TRIM38, MAPKAP1, CCR3, TCEAL4,
STK3, RBM4, TMEM69, ZFYVE28, CARHSP1, NXN, CFAP91, RETNLB, DDAH1, RUNX1T1, CRTAP, LNX1, PLEKHG7, TRIM16, FAAP100, ADCY7, RAB3A, RNF10, CENPW, RLF, ACTMAP, CEP135, SDS, SNRPB2, BCS1L,
AP4S1, SLC9A1, NME2, CREB3L4, PLEKHG5, PPM1D, SWI5, ZMYND8, TM9SF2, USP1, CTSD, DTNB, GET1, CYTH3, PPP4R4, VPS36, HMOX1, LAMA3, TMX4, DYRK4, RNF157, GTPBP4, BUD31, FTO, SLC51A,
PTPDC1, PRCC, LAMB1, RNF111, FADS1, KCNK15, FTCDNL1, CFAP69, FABP5, TTC39C, TRIM5, BRCA2, PITPNM1, C12orf57, RECK, PTH2R, AACS, AMTN, PHF20L1, RPS10-NUDT3, RTN4IP1, CBLL1, ST8SIA1, RAB23, CSNK1G3,
VASN, BRD8, GFOD2, NPEPL1, MRPL15, DIS3L2, RCAN3, RCAN1, LMO2, PGS1, DKFZp434P228, ANKRD62, SDC3, SH3RF1, SLC68A1, RBBP8, CHDH, NSUN4, MRM1, TRAPPC6B, REXO2, TMEM65, BBLN, CNGA1, PDE1A,
CCND1, TUFT1, C3orf62, ZNF766, IKZF2, NUP188, NUP93, COG5, ITGA2, RUFY2, EIF2S2, CDC42EP4, CREB5, MRPL34, TAF2, OPTN, CDKN1A, ANKH, SLC27A4, INAVA, ZSCAN23, OSBPL5, EXTL3, HINT3, POLL,
STOML1, GOLGB1, DYNLT4, OTOR, BARD1, DPYSL4, MOV10, NISCH, IL17RA, NAA15, MAN2A1, HAGH, THOP1, IFI44, B3GALT2, MT-ND1, CACFD1, PALLD, ATP5MC2, NUDT3, FAM120B, TGM2, TNPO3, ATG16L2, TP53BP1,
MGRN1, FBXL12, ZNF146, SEPTIN7, RPS24, ALKBH6, GID4, JMJD8, THEM4, SLC47A2, BMERB1, ARNT, DHX8, UNC5C, POFUT4, SFSWAP, LDLRAP1, KRT85, KAT2A, BDNF, FAM3A, ENC1, NOSIP, TTC36, CT62,
COL17A1, NRXN3, ALKBH4, MANBAL, COL1A1, NIPSNAP2, KSR1, EPHB2, PRMT9, ZNF687, NKAP, PGBD2, TEX22, MBOAT7, HIVEP3, SACK1H, ITPRIP, EMC2, HIPK3, EYS, MGLL, RIT1, ENPP3, KLK3, TUBA1C,
GADL1, ARFGAP1, SIPA1L3, PTMS, MDM4, SLC35E1, LEF1, LRRC73, GDF15, ECI2, CTDNEP1, ATP6V0C, SRA1, FAT3, SIGIRR, MAP3K20, ORAI1, NT5C3B, DDAH2, LTO1, METAP1, SPINDOC, ELP1, CFL2, FLG2,
AGPAT3, C4BPB, EIF3I, VPS4A, RNF39, APMAP, CDC42BPA, LAMB2, POLA2, TMEM273, IKBKG, ASXL1, MAML3, ATRAID, MSH5, HOXA3, MPHOSPH8, TMC2, ZBTB43, GNRH2, TCTN2, CRNKL1, FBXO3, CRISP3, TSNAX,
WBP1L, KCNK1, SLC25A23, COL5A1, PHOSPHO1, RSRC1, TOR3A, RFTN1, KCNN2, WFDC3, ZNF254, C18orf32, PMPCA, YES1, ATXN2, AMOTL1, CPT2, ARL2-SNX15, NLRP1, CBFA2T2, WDR38, AHI1, GAS2L3, RNASEL, USP54,
ERAP1, PANK2, BBS9, GTSF1, GLYCTK, CRAT, PABPN1, COPS8, SELENOH, SESN3, WDCP, MYO18A, TRPC4AP, PPP1R7, RAPGEF6, ZNF138, EEF1D, BDP1, MSANTD3, PRPS1, DCLK3, WFDC6, ZNF324B, MFGE8, BCL2L1,
KMT2C, CRLF3, GNAI1, ZMYND10, RPL13, TMEM64, ENDOV, CNKSR3, NOP9, MVP, PPIL6, TECPR2, LARS2, UBE2T, TPI1, SNX7, MITD1, EVL, CATSPERB, ARID3C, OR4K5, LIN7B, IFITM3, KHNYN, NAPEPLD,
GALE, USF2, GALT, PLA2G15, REEP1, NAXE, TOM1L2, CRTC1, TENM3, UQCC1, UCK2, TCF7L2, TCAP, PPTC7, CNEP1R1, CHD4, RBAK, RWDD3, UBE2G2, CPLX2, NUP210L, TTC12, WDPCP, CATSPERQ, EIF2D,
CTSB, DNAJB14, MED10, IFT57, MARK1, ROS1, RNASEH2B, RPS4X, RASGEF1A, TTC39B, CHKA, RNF224, DPYSL2, SCG5, PURA, APOBEC3B, PLAAT4, SPTB, JUNB, HABP2, CENPF, MVB12A, ATF5, EIF2B5, CYTIP,
MALL, SEMA3D, SNX11, MPP3, PYGL, PNN, LRP8, SCARF1, ZSCAN25, SLAMF9, RHOT1, KIF13B, PERM1, SLC35A4, DDX52, UBXN1, MTAP, BANK1, MRPL37, TBXT, CORO2A, FOXO4, SAXO6, GAB1, PPP4R3B,
RCL1, DCLRE1C, CDC42SE1, USHBP1, MMP7, KRT7, SSR2, NFIB, DMKN, ST3GAL6, TLCD4, TCERG1, NRARP, C1QTNF6, ACAP2, MIA3, NDUFA11, EXOSC2, SLC24A1, CTSA, SS18, AQP11, SLC35B1, UBQLN1, TGIF1,
COG6, TBL3, WHR1, FASN, APOL4, RNF225, ZNF625-ZNF20, DERA, KLHL7, ZNF625, ODF2L, ZNF16, CAB39, DUOX1, POT1, AP3B2, ARAP1, PROK1, ZFAT, NAV3, PIP4K2B, RPL4, CASP6, SLC9A5, RPS3,
FSCN1, BEGAIN, RMDN3, GPAM, KBTBD6, DARS1, CNR1, TEX53, PHLPP2, DMTF1, MAPK7, CSDE1, MAN1C1, NEIL3, HOXB3, MYG1, CCDC71L, TTC9, GFM1, WDR5, SLC12A9, VMP1, EFNA1, SUCLG1, THUMPD1,
PCDHGC3, ITGB8, NAB2, RXFP3, C5orf46, LDHB, DLC1, ITFG2, TBC1D2, NRXN1, CD68, CHD3, KRTAP12-2, RAB11FIP4, ECI1, YLPM1, LRRC52, GBA1, DNAJA4, ST18, CLU, FURIN, FOXK1, CLDN10, THADA,
TSLIG3B, SALL3, RFPL2, NDUFS2, TAMALIN, ATP6V1C1, DDX49, AOC1, THAP12, SC5D, TMEM39A, MVB12B, ZFYVE19, NLRP3, MBNL1, MDS2, RUVBL1, SLIRP, SRR, DUSP16, ARL4A, SCARB2, OASL, RBM45, RTCA,
IGDCC4, FYTTD1, SCN4B, HPCAL1, UPF3A, MRTFB, DNAAF1, PROX1, EEIG2, H3-3A, USE1, EIF3L, GLTP, FAM89A, MRPS26, YJU2, DLGAP4, RALBP1, GHRHR, SEMA4B, ZNF197, STX16-NPEPL1, ANXA4, PRR16, ITLN2,
HECTD2, ZNF212, MUS81, OS9, DNMT1, FAM177B, MTERF1, SNRNP40, ADPRS, KIZ, SMARCC1, GPA33, HNRNPC, DNAJC6, SKA1, SOX13, KRTAP5-5, DPF1, RCCD1, CCDC137, TMEM238L, CCDC27, MAFG, POLR1B, ZDHHC4,
RPL23A, SYF2, TCF12, PTCH1, THAP8, CARM1, ZNF598, ASB8, HYDIN, NCOA7, DCAF8, C2orf92, JMJD1C, AP2S1, SFN, TECPR1, NT5DC1, ABCC5, VANGL1, EDC3, LZTS2, PPP1R2, ARID1B, SLC5A2, GANAB,
SPRED2, ZNF787, PCK1, ADAT3, SYPL1, MPDZ, CLECL1, JUP, STAR, LMBR1L, GLB1, INO80E, SCFD1, MMP13, DYNC1I2, DENND5A, GAS2L1, TPM4, NGDN, PPP1CC, ZNF322, ISCA1, MID1IP1, ZSCAN10, PEX26,
TXK, CRTC2, RIPK1, UXS1, RAB11FIP3, C20orf203, ACVR1B, PLXNA2, GABARAPL2, LYPLA1, PSMB1, CPNE4, B4GALT4, AKR1C4, SLC9D1, ABCD3, CYFIP2, CHCHD6, PROS1, SVIP, PRRC1, R3HCC1L, EPDR1, PRKAB1, APOD,
CEP72, TLL2, PSMB7, TMEM79, ZNF568, SF3A3, ZBED8, RAB5C, MME, NAP1L4, SPCS1, MPZ, PHC3, ARL6, OVOL2, ELOVL4, CHMP6, PCMTD2, GALNT2, CTBP2, MAP6D1, DEXI, PSME2, SETX, KLK2,
KCNH2, SEC23A, AQP4, PRR5L, CYTH1, SERPIND1, CEBPD, TRIB1, DDR2, TMEM116, SKIDA1, IVNS1ABP, BTN3A3, MAGEF1, ME3, ZNF440, MPPE1, PBX2, CCRL2, SIK3, FOXRED1, EMC3, SMC4, PHF10, ADAM28,
ZDHHC9, FKBP1A, PTPN12, B3GALT4, IFT22, OSTC, SHC2, TMEM165, SBF2, LARP4B, SLC1A3, RDH5, BRPF1, TACC3, PITPNM3, GPR17, SUN2, POP5, SORBS1, SV2C, PHETA1, TM9SF1, MPHOSPH9, SNX10, MLST8,
PAN2, IGF1R, CALML4, STIM1, SNAPC4, COG8, CLTA, RPS15, AXDND1, CLEC2A, GSTP1, ZNF124, CCDC28B, METTL26, LTN1, ANXA3, INPP5F, MS4A15, PTPN9, ASCC2, STX3, RAB32, ZNF772, GLRX, LRPAP1,
SELENOW, POU2F2, ODF2, PSMC6, MEGF11, AEBP2, KRTAP10-6, EPB41L5, UBR4, SDC4, LETM2, GLTPD2, IL1R2, GNS, ZNF827, SPSB3, RFX5, IMP4, ARMC10, PROCR, GTF2IRD1, ANKMY1, TNFRSF17, SFTA2, RAMAC,
SYTL5, PRRC2A, MORF4L2, CREBBP, VPS11, ZNF134, MTA3, ZNF585A, RRP9, STUB1, CCSAP, COLEC10, AHSG, BAIAP3, COPA, CCDC47, SFI1, SEMA3G, S100A3, SEMA4D, PLEKHG3, DDX39B, CDK19, GREB1, USF1,
SLC26A5, LDAH, FAM32A, BORCS5, CRIP2, TMEM212, TMEM129, ATP5MK, CERS4, PRR14L, BORCS7, PFDN6, MLH1, TRIOBP, CEP104, CLDN14, FKTN, OSBPL7, FKSG49, SUCLG2, DNPEP, CNTNAP2, ESR1, FAM13B, TMEM268,
RBM28, ZNF790, ARHGAP19, DHX36, PPP2R1B, CTNNBIP1, TOGARAM2, IBA57, RNF167, PRKAR2A, IQANK1, ABCG1, KCNMB4, TMEM52, RPS10, NPDC1, TOE1, MIGA2, HSPD1, TBXAS1, CEP192, ABCF1, MAMLD1, NFIC, PLEKHA2,
MEIS1, ZNF25, EDN3, NDUFC2, FAM168A, CDKAL1, COX10, UGT2B11, ZZZ3, PLEKHN1, STPG3, ANAPC15, TLE3, MPIG6B, SLC18A1, ANO3, JRK, LAMTOR5, ITSN1, IQGAP2, PLRG1, TMEM143, STAMBPL1, ESPL1, ZC3H7A,
NDRG3, NDUFB2, QDPR, CHST12, FANCE, TUBGCP3, SAYSD1, SGSM2, ENKD1, PHKG2, TBC1D2B, NPRL3, NKIRAS2, AP5S1, BAX, INSIG1, KCTD6, MIB2, PTP4A3, ARHGEF37, MARS1, ETFBKMT, P4HB, DORIP1, ADORA2B,
HECTD4, MFSD11, UTP18, DNHD1, FARSA, TRMT2A, PPP1R12C, INPP5K, CYFIP1, TLE5, SERBP1, ZNF839, RRN3, TINF2, FAM228B, SPNS1, SLC25A46, GON4L, RBCK1, MALSU1, NDUFC2-KCTD14, CENPO, ETNPPL, NDUFC1, MRPL1,
EXOSC10, TRA2B, PIK3C3, KDM4A, STXBP1, ING4, ZBTB14, MKNK2, AIF1L, RCC2, DCTN6, CA11, CIMAP1C, CCNB3, SH2B1, ETV4, SLC35H1, CFAP54, SPTAN1, TMX1, ADORA1, CD8A, UQCC4, HPS3, TNFSF18,
KIF5C, SIN3A, SCN1A, GGACT, SMIM22, CHD1L, ANO6, ESYT3, FPGS, TMEM218, ITGA1, ESRP2, PTH1R, MAPRE2, PRKCD, ISCU, CHRNE, LRRC8D, RGMB, RANGRF, UBE2G1, SLC48A1, STK25, GAS2, ZNF750,
OAZ3, UTS2, ZNF624, PPP1R8, EMC9, GADD45A, ARHGAP21, BCAR1, ERBB4, TRNP1, SCAP, ATP6AP1, CCDC32, ATP2B1, BRAF, DNAJC11, RORC, RWDD4, LEMD2, FBXO15, INTS6L, CFAP45, QKI, FERMT1, ARHGEF12,
CHEK1, MKI67, USP33, TOMM20, RPL36A-HNRNPH2, TRAV5, RBBP8NL, BRAP, ACOT8, MGARP, PAQR4, EMB, FBXO7, MAP2K6, TNNC1, LAMTOR4, TBCCD1, YIPF4, CIZ1, ZBTB44, AHCTF1, BBC3, CCDC87, TRAJ45, GPR37L1,
DCAF10, RDX, TTC4, KCNT1, SLU7, C19orf47, CFAP221, MIX23, PDLIM2, ZNG1E, THAP1, CYP51A1, CARMIL1, SLC12A2, SREBF1, NOP56, PLIN1, ASTL, TTC8, HM13, TTBK1, ATR, JUND, PHC1, MRPL46,
GLUD1, ZCCHC24, GPATCH2L, TRABD2A, GBP2, ABCC4, ZFAND3, YWHAZ, LMNTD2, DLK2, MTR, PLOD2, PCIF1, SPIC, CFAP251, ARFGAP3, BCL6B, SENP1, PAWR, XYLB, TSLIG3A, FAM184A, KRT20, ZNF845, NT5C3A,
ADCK2, DPH6, TLCD2, NSD1, CTBS, PAQR7, SEC62, SLC24A4, METTL9, FCMR, ANKRD52, CENPA, SOCS5, CTXN1, FGD4, EIF4E3, MIPEP, MIEF1, TCL1A, SLC35G6, C18orf54, ABHD5, NUP37, TMEM265, ABCA1,
FBXW4, KCNN3, NRBP1, PNLIPRP1, CRTC3, AMDHD2, POLR3H, IL16, PLSCR1, SNX29, KIAA1217, NUDT4B, OSBPL6, HEMK2, ERBB2, EIF3A, PTGES2, UMPS, SORBS2, PLEKHG2, SSBP4, TDP1, GATAD2B, SDK2, LPGAT1,
GDI2, ROCK1, UBE3C, CACNA2D4, TNFRSF19, PAPOLG, BLOC1S5-TXNDC5, SLC25A22, ZNF235, ECHDC2, NOTCH3, CDK1, DDOST, STARD3, RRP7A, ARHGAP24, TRPM1, FGGY, SCGB2A2, XPA, KANK1, ADAP1, KRTAP3-1, INTS2, DENND2C,
C1orf52, RBPMS, BCAP29, ZNF583, ARHGEF38, UGT2B15, SH3KBP1, ATP5MC1, WIZ, ANKRD2, ALG14, TRIR, SDC2, DTX3L, TATDN1, MED1, PKHD1, PIP4P1, RSPH14, PHYKPL, ZNF491, MPP7, POU1F1, CGREF1, CYP4V2,
CHN2, ITPR1, CARMIL3, KANSL1, CLTC, CX3CR1, CHRNA5, LSM3, SLC41A2, RALGPS2, VGLL3, POU2F3, ZNF670, CMIP, SEC11A, PIGL, SMAP1, CCL14, TYRO3, KCNK2, FAM76A, APBB3, ARHGAP5, BLOC1S1, SMPDL3A,
LSM11, ZKSCAN2, INHBA, GMPS, ADGRF4, ST7L, UBL3, VWA5A, MBTPS1, KY, CSTF3, TST, NCDN, HMBOX1, DNAJC25-GNG10, UCHL5, SPATA46, SLC16A10, ZNF276, ABCF3, DIRAS2, NQO2, CASQ1, CMPK2, GRIA3,
FAM193A, KLHDC7A, APBB1, COMMD10, ANKRD50, CYP39A1, CFL1, OBI1, IL40, ERO1A, JAG1, TCEA2, KCNJ5-AS1, SMPD2, PFKL, OSBP, TAF15, ASPM, LIG3, ST3GAL3, MROH8, RIMOC1, B4GALT6, SLC38A6, SAMHD1,
SFPQ, SLC30A3, CLYBL, KANK2, ZFYVE21, MEF2D, FAM24B, DNALI1, NPHP4, GPHN, SRSF7, FYCO1, HSBP1, BACH1, EFCAB7, CCNH, C5orf24, ANKRD28, NR1H2, FIBP, FERMT3, LTC4S, BARHL1, F2R, ARF5,
PAGR1, ITFG1, AREL1, LRMDA, COG1, MRPS27, PGLYRP2, SMAD1, SLC25A53, YWHAB, SPPL3, GPR153, CDC42EP3, EMP3, SLC35F2, MAU2, LIMK2, TMED4, MGP, EXOSC3, CA1, PDHA1, RANBP1, PDGFRL, SMARCE1,
BICDL2, FRMD4A, PCGF1, CORO7, CCDC121, SOS1, EPHB4, KIF1B, TSEN15, PAIP2, KCNJ11, EPB41L4B, FAM91A1, TPGS1, KCNQ4, RTF1, DENND4B, TMED10, DZIP1L, LY6G5C, TMPRSS11B, KCNJ13, TRPS1, SEC22B, ZNF639,
NNMT, EYA1, DUS2, MAGI1, SRSF5, TIMMDC1, BTBD18, CFAP144, COPS6, BLOC1S4, CCSER2, DUS1L, RALB, LRIT3, TTBK2, TGFBRAP1, CYP3A7, MCMBP, SMPD4, VASH2, PMP22, FAXC, NEK5, ZBTB9, COQ5,
TEDC1, METTL25B, CD82, MATK, MRM3, ZFAND6, GOLT1A, YARS1, PDIA5, ILKAP, IFIT2, COL21A1, PIGX, BTBD19, CTSH, SACM1L, NECTIN4, ADGRL4, SIRT6, SYT17, PLCD1, TMEM134, TCF7L1, CCT6A, ALDOA,
SLC9B2, CMKLR2, BCR, PTCD1, RHEX, C11orf91, SECISBP2, CKS1B, HSPA1B, PCDH1, KNL1, PXMP2, C8orf76, PPARD, WDR82, ARF3, MAGED1, YWHAE, H6PD, VEGFA, ANTXR1, TSHZ2, SURF1, LOC102723971, SCTR,
TRIM2, SSNA1, SNAPC2, RHOBTB3, GCLM, MRPL54, MSX1, ASB1, FAM81A, HELB, NEDD4L, APC, RMI2, ZNF496, TMEM138, PROM2, SLC25A19, STMP1, JADE1, PHTF1, ITGB7, DAD1, HYCC1, TXNRD3, SGTA,
INHBC, SLCO3A1, CASP7, SLC30A4, SIGLEC15, ZNF615, ELK4, HERPUD1, LAT2, UBE2H, PIH1D1, CDKN1B, SLC6A11, MLX, MAPK4, KIAA0232, GPLD1, PYCR2, TDRKH, C3orf18, ZNF585B, TTLL1, CTU1, FFAR3, PNPLA7,
PLEKHH3, CYGB, ARPC2, ZNF445, NRL, BSG, CFAP107, XPC, DYNLRB2, STUM, TOGARAM1, HEATR5A, IGHV3-48, DNASE2B, RBM17, NOX4, NDUFA9, OR2V2, ZNF628, TGFA, VPS8, PRDM2, SEMA4A, C16orf86, HIP1R,
RECQL4, LRRN2, HERC4, ZBTB38, FCGR2A, CDC7, CFAP52, CLNK, CIART, MVK, TTN, KHDRBS1, GLB1L2, FBXL16, ATP5MC3, SNX31, SNX12, TMEM71, CRADD, ZNF101, GMEB2, CSE1L, FAM241B, RPA1, SLC22A5
